Organism: Danio rerio
Source: Gene Ontology annotations
Aspect: biological process
Evidence codes: IBA biological aspect of ancestor; IDA direct assay; ISS sequence or structural similarity

Genes annotated directly (1):
- rho (rhodopsin): acts upstream of or within, IDA PMID:21416149 | involved in, IBA

Genes annotated directly: involved in, ISS; IBA (7):
opn1lw1, opn1lw2, opn1mw1, opn1mw2, opn1mw3, opn1mw4, opn1sw2

GO term: absorption of visible light
The reception of a (visible light) photon by a cell, visible light being defined as having a wavelength within the range 380-780 nm.
Identifier: GO:0016038
Parent terms: is a light absorption
